GO term: kinase activity
Species: Mus musculus
Database: Gene Ontology annotations
Description: Catalysis of the transfer of a phosphate group, usually from ATP, to a substrate molecule.
Identifier: GO:0016301
Synonyms: phosphokinase activity
Parent terms: is a transferase activity, transferring phosphorus-containing groups
Child terms with annotated genes: lipid kinase activity (39); NAD+ kinase activity (2); adenylylsulfate kinase activity (2); choline kinase activity (2); creatine kinase activity (5); dephospho-CoA kinase activity (2); dolichol kinase activity (1); ethanolamine kinase activity (4); glycerol kinase activity (4); glycerone kinase activity (1); mevalonate kinase activity (1); pantothenate kinase activity (3); phosphoglycerate kinase activity (2); phosphomevalonate kinase activity (1); protein kinase activity (577); selenide, water dikinase activity (2); pyridoxal kinase activity (1); riboflavin kinase activity (1); glycerate kinase activity (1); carbohydrate kinase activity (21); amino acid kinase activity (2); nucleobase-containing compound kinase activity (37); ADP-specific glucokinase activity (1); L-seryl-tRNA(Sec) kinase activity (1); gluconokinase activity (1); acylglycerol kinase activity (2); alkylglycerol kinase activity (3); farnesyl diphosphate kinase activity (1); glucosamine kinase activity (1); glucose-1,6-bisphosphate synthase activity (1); fucokinase activity (1); ribosylnicotinamide kinase activity (3); sedoheptulokinase activity (1); triokinase activity (1); nicotinate riboside kinase activity (3); protein-fructosamine 3-kinase activity (1); muramyl dipeptide kinase activity (1); inositol phosphate kinase activity (11)
Aspect: molecular function
Further genes annotated only to more specific terms: 589
Evidence codes: IBA biological aspect of ancestor; IDA direct assay; IEA electronic annotation; IMP mutant phenotype; ISO sequence orthology; ISS sequence or structural similarity

Genes annotated directly (38):
- Cdk1 (cyclin dependent kinase 1): enables, IDA PMID:12124778; IDA PMID:12937170; IEA; ISO
- Csnk2a1 (casein kinase 2, alpha 1 polypeptide): enables, IDA PMID:15284227; ISO
- Rps6ka1 (ribosomal protein S6 kinase A1): enables, IDA PMID:10635333
- Ccnd1 (cyclin D1): enables, IDA PMID:12124778
- Cdkl5 (cyclin dependent kinase like 5): enables, ISO PMID:15917271
- Cdk5r1 (cyclin dependent kinase 5, regulatory subunit 1): enables, ISS; ISO
- Coq8a (coenzyme Q8A): enables, ISS; IEA; ISO
- Dapk3 (death-associated protein kinase 3): enables, ISO; ISO PMID:18310078
- Mapk8 (mitogen-activated protein kinase 8): enables, IDA PMID:12808090; IDA PMID:15483136; IDA PMID:15767678; IEA
- Lrrk2 (leucine-rich repeat kinase 2): enables, ISS; IEA; ISO
- Ccl3 (C-C motif chemokine ligand 3): enables, ISS; ISO
- Cdk2 (cyclin dependent kinase 2): enables, IDA PMID:12124778
- Pink1 (PTEN induced putative kinase 1): enables, IDA PMID:14607334; ISO; IEA
- Cdk5 (cyclin dependent kinase 5): enables, ISS; ISO
- Nme1 (NME/NM23 nucleoside diphosphate kinase 1): enables, ISS (has input L-threonine residue; has output O-phosphonato-L-threonine(2-) residue; has input L-serine residue; has output O-phospho-L-serine(2-) residue); IEA; ISO
- Trpm7 (transient receptor potential cation channel, subfamily M, member 7): enables, IDA PMID:16407977
- Acad10 (acyl-Coenzyme A dehydrogenase family, member 10): enables, IMP PMID:39174697; IMP PMID:40537578; ISO
- Mapk15 (mitogen-activated protein kinase 15): enables, ISS; IEA; ISO
- Egfr (epidermal growth factor receptor): enables, IDA PMID:12808090
- Stk39 (serine/threonine kinase 39): enables, IMP PMID:16530727; ISO; IEA
- Pikfyve (phosphoinositide kinase, FYVE type zinc finger containing): enables, IDA PMID:14530284
- Pstk (phosphoseryl-tRNA kinase): enables, IBA
- Ccnh (cyclin H): enables, IDA PMID:11319144
- Fn3krp (fructosamine 3 kinase related protein): enables, IBA; IEA
- Cert1 (ceramide transporter 1): enables, IDA PMID:11007769
- Akt1 (Akt serine/threonine kinase 1): enables, IDA PMID:23886629; IEA; ISO PMID:14749367
- Src (src proto-oncogene, non-receptor tyrosine kinase): enables, IMP PMID:12808090
- Cdk7 (cyclin dependent kinase 7): enables, IDA PMID:11319144
- Pdgfrb (platelet derived growth factor receptor, beta polypeptide): enables, IMP PMID:12808090
- Acad11 (acyl-Coenzyme A dehydrogenase family, member 11): enables, IDA PMID:40537578
- Nme2 (NME/NM23 nucleoside diphosphate kinase 2): enables, ISS (has input L-threonine residue; has output O-phosphonato-L-threonine(2-) residue; has input L-serine residue; has output O-phospho-L-serine(2-) residue); ISO
- Cdk4 (cyclin dependent kinase 4): enables, IDA PMID:12124778
- Ccne1 (cyclin E1): enables, IDA PMID:12124778
- Mapk14 (mitogen-activated protein kinase 14): enables, IDA PMID:12808090; IDA PMID:15767678
- Gsk3b (glycogen synthase kinase 3 beta): enables, ISS; ISO; IEA
- Mapk1 (mitogen-activated protein kinase 1): enables, IDA PMID:12808090; IDA PMID:15284227
- Abl1 (Abl proto-oncogene 1, non-receptor tyrosine kinase): enables, IDA PMID:12379650; IEA; ISO
- Cdk6 (cyclin dependent kinase 6): enables, IDA PMID:21508411

Genes annotated directly: enables, IEA (66):
- Rbks (ribokinase)
- Smok3c (sperm motility kinase 3C)
- Acvr1c (activin A receptor, type IC)
- Atr (ataxia telangiectasia and Rad3 related)
- Ckb (creatine kinase, brain)
- Pik3cb (phosphatidylinositol-4,5-bisphosphate 3-kinase catalytic subunit beta)
- Gm5157 (predicted gene 5157)
- Ip6k1 (inositol hexaphosphate kinase 1)
- Pik3ca (phosphatidylinositol-4,5-bisphosphate 3-kinase catalytic subunit alpha)
- Galk1 (galactokinase 1)
- Pik3c3 (phosphatidylinositol 3-kinase catalytic subunit type 3)
- Prkdc (protein kinase, DNA activated, catalytic polypeptide)
- Gm7356 (predicted gene 7356)
- Itk (IL2 inducible T cell kinase)
- 1810024B03Rik (RIKEN cDNA 1810024B03 gene)
- Pik3c2b (phosphatidylinositol-4-phosphate 3-kinase catalytic subunit type 2 beta)
- Ip6k2 (inositol hexaphosphate kinase 2)
- Gk (glycerol kinase)
- Agk (acylglycerol kinase)
- Gm7358 (predicted gene 7358)
- Shpk (sedoheptulokinase)
- Galk2 (galactokinase 2)
- Dgki (diacylglycerol kinase, iota)
- Gm5890 (predicted gene 5890)
- Dgkb (diacylglycerol kinase, beta)
- Etnk1 (ethanolamine kinase 1)
- Sphk1 (sphingosine kinase 1)
- Cerkl (ceramide kinase-like)
- Atm (ataxia telangiectasia mutated)
- Dgkg (diacylglycerol kinase, gamma)
- Aldh18a1 (aldehyde dehydrogenase 18 family, member A1)
- Ckmt1 (creatine kinase, mitochondrial 1, ubiquitous)
- Xylb (xylulokinase homolog (H. influenzae))
- Idnk (IDNK gluconokinase)
- Pi4ka (phosphatidylinositol 4-kinase alpha)
- Pi4kb (phosphatidylinositol 4-kinase beta)
- Ip6k3 (inositol hexaphosphate kinase 3)
- Ckm (creatine kinase, muscle)
- Adk (adenosine kinase)
- Gykl1 (glycerol kinase-like 1)
- Dgkk (diacylglycerol kinase kappa)
- Sphk2 (sphingosine kinase 2)
- Gm6176 (predicted gene 6176)
- Gk5 (glycerol kinase 5)
- Smg1 (SMG1 nonsense mediated mRNA decay associated PI3K related kinase)
- Pik3cd (phosphatidylinositol-4,5-bisphosphate 3-kinase catalytic subunit delta)
- Itpkb (inositol 1,4,5-trisphosphate 3-kinase B)
- Ipmk (inositol polyphosphate multikinase)
- Pik3c2a (phosphatidylinositol-4-phosphate 3-kinase catalytic subunit type 2 alpha)
- Gm6882 (predicted gene 6882)
- Dgkd (diacylglycerol kinase, delta)
- Itpka (inositol 1,4,5-trisphosphate 3-kinase A)
- Pik3cg (phosphatidylinositol-4,5-bisphosphate 3-kinase catalytic subunit gamma)
- Gk2 (glycerol kinase 2)
- Fn3k (fructosamine 3 kinase)
- Uck2 (uridine-cytidine kinase 2)
- Uck1 (uridine-cytidine kinase 1)
- Mtor (mechanistic target of rapamycin kinase)
- Etnk2 (ethanolamine kinase 2)
- Cerk (ceramide kinase)
- Dgkq (diacylglycerol kinase, theta)
- Pik3c2g (phosphatidylinositol-4-phosphate 3-kinase catalytic subunit type 2 gamma)
- Fggy (FGGY carbohydrate kinase domain containing)
- Uckl1 (uridine-cytidine kinase 1-like 1)
- Dgkh (diacylglycerol kinase, eta)
- Ckmt2 (creatine kinase, mitochondrial 2)

Genes annotated directly: enables, IEA; ISO (17):
Cdk9, Dgka, Dgke, Dgkz, Eif2ak2, Epha4, Irak4, Itpkc, Map3k7, Mastl, Nek1, Pkmyt1, Pkn2, Prkd1, Syk, Taok1, Vrk1

Genes annotated directly: enables, ISO (9):
- Acad12 (acyl-Coenzyme A dehydrogenase family, member 12)
- Camk2a (calcium/calmodulin-dependent protein kinase II alpha)
- Cdc7 (cell division cycle 7)
- Chek2 (checkpoint kinase 2)
- Clk3 (CDC-like kinase 3)
- Csnk1d (casein kinase 1, delta)
- Irak1 (interleukin-1 receptor-associated kinase 1)
- Prkd3 (protein kinase D3)
- Taf1 (TATA-box binding protein associated factor 1)

Shown not to apply (3):
- Plk5 (polo like kinase 5): enables, IDA PMID:21245385
- Ptk7 (PTK7 protein tyrosine kinase 7): enables, IDA PMID:15019986
- Trib3 (tribbles pseudokinase 3): enables, ISS
